Organism: Homo sapiens
Source: Enrichr library ARCHS4 IDG Coexp
Set type: genes whose expression correlates most with the named gene across public RNA-seq samples
Resource: http://amp.pharm.mssm.edu/archs4

Genes (299):
DSP, TUBB4B, ARF3, SDC4, SRPRB, AL513412.1, AP2B1, WWC1, WSB2, KRT8, PES1, HDLBP, SACK1H, SMG5, TM9SF4, IARS2, NPTN, SEC24C, HNRNPUL2-BSCL2, RHBDD2, NOMO3, VANGL1, ARL8B, AP1S1, TMED2,
SMG7, PLXNB2, SPINT1, TOM1L1, ERMP1, ESRP2, ADAM15, PTPA, ELMO3, RP11-757C15.4, CORO1B, GANAB, UPF1, KLC2, EZR, ATP6V1C1, ZDHHC5, SRPRA, SNX18P25, WFS1, PTPRK, MET, SPR, GPR87, BCAP31,
EHF, ACTN4, C1orf116, NCSTN, EPHA2, SYT7, C1QTNF3-AMACR, PCYT1A, CTNND1, KDF1, SMARCD2, PVR, AP1M2, CKMT1B, TPRG1L, GRHL2, GBA1, SDC1, OS9, KCNK1, LAMP2, RARG, SLC30A8, JPT2, HID1,
AIFM3, WASL, CLPTM1, APP, MINK1, PKP3, LIMA1, RAB5B, MARS1, S100A11, CHGB, CRB3, CAPNS1, LGALS3BP, PKM, F11R, DAG1, HYOU1, RAB1B, SLC39A1, HEPACAM2, AP2M1, LLGL2, ITCH, HOXC13,
PERP, APLP2, RAD23B, UBE2Z, CANX, NOMO1, TMED7-TICAM2, LARP1, KIAA1191, TACSTD2, RPN2, CLDN7, SLC39A7, CLDN4, TRAF7, SEC61A1, STT3A, ADGRF4, SPINT2, DHX38, SNX18P1Y, TMEM54, PSMD2, CNNM4, CDC42BPB,
EPN3, MYL12B, SEC16A, CLDN12, RIPK4, MBTPS1, AKT1S1, CLUH, PCNX3, RAB25, LRP11, MST1R, GJB5, TMBIM1, TWF1, ZNF664, GIPC1, AARS1, NHSL3, ATG13, ITGB4, MYOF, FXYD3, DIP2B, PRKAR1A,
TNFRSF21, CDC50B, IQGAP1, CYB561, CANT1, PRPF19, CLTB, HSPB1, ANXA7, NFE2L1, SERPINB5, NECTIN1, CEP170B, GID8, GPRC5A, BAIAP2L1, BAIAP2, TRIM37, SURF4, PXN, BSG, ARF1, TTC39A, EEIG1, GBF1,
TINAGL1, MYO5B, UBE3C, REEP5, EIF4G1, PDIA3, TMBIM6, TPD52L2, G6PD, GJB3, GATA3, UBC, TRIM25, HDGF, AKT1, PRSS22, CTNNA1, SF3B4, SSH3, CTD-2165H16.3, LASP1, SPRYD3, B4GALNT1, TJP3, UBE2Q1,
KRT19, LAMB3, ATP6V1E1, AC006355.3, DSG2, ATP6V0D1, EFR3A, LAD1, KDM5C, OSBP, CLSTN1, CMTM4, NECTIN4, CDH3, ATP6AP1, IPO4, SLC4A2, ENPP5, CGN, INS, JUP, CPA4, ARHGEF16, PYGB, MAL2,
RPN1, CCDC47, ERO1B, EPS8L2, P4HB, ST14, ALDOA, ITGA3, RHOD, TNS4, SERINC2, TMEM63B, PFKFB2, KRT7, SLC27A4, KLF5, KRT80, ANKRD52, TNFRSF12A, CCIN, SCAF1, KRT18, CLTC, S100A10, EIF3B,
EIF4H, ARHGEF34P, ITPR3, MYO1C, IRAK1, CERS2, KLK6, CD59, COPG1, CKMT1A, NACC1, IRF6, KCNMA1, EPB41L4B, KDELR2, RPS6KA4, PSMD3, GRINA, SFN, GNAS, ANXA8L1, ESRP1, RHOC, STIP1, ARFGEF2,
S100A14, CNOT12, NOMO2, BCL9L, DAP, CAPN1, PRSS8, LURAP1L, ATP1A1, STAU1, CDS1, ANXA9, GALNT3, NDFIP2, YKT6, AP1G1, TPD52, TUFT1, ANXA8, LSR, FKBP4, APH1A, ELOVL1, SLC9A1

Gene set: PIP4K2C IDG kinase ARCHS4 coexpression
